Organism: Homo sapiens
Source: CellMarker 2.0
Tissue: Stomach
Condition: Gastric Cancer

Marker genes (4):
- COL1A2 (collagen type I alpha 2 chain): experiment (PMID 35087207)
- COL1A1 (collagen type I alpha 1 chain): experiment (PMID 35087207)
- SPARC19: experiment (PMID 35087207)
- S100A4 (S100 calcium binding protein A4): experiment (PMID 35087207)

Cell type: Diffuse gastric cancer cell, Stomach, Gastric Cancer
Papers: Single-cell analysis of gastric pre-cancerous and cancer lesions reveals cell lineage diversity and intratumoral heterogeneity. NPJ precision oncology 2022 (PMID 35087207)
